Organism: Homo sapiens
Source: Enrichr library DSigDB
Set type: genes related to a drug: targets, kinase assay hits, perturbation signatures and literature links
Resource: http://tanlab.ucdenver.edu/DSigDB/DSigDBv1.0/

Genes (23):
- AR (androgen receptor)
- BCL2 (BCL2 apoptosis regulator)
- CASP3 (caspase 3)
- CASP7 (caspase 7)
- CASP9 (caspase 9)
- CYCS (cytochrome c, somatic)
- CYP19A1 (cytochrome P450 family 19 subfamily A member 1)
- CYP1A1 (cytochrome P450 family 1 subfamily A member 1)
- CYP2B6 (cytochrome P450 family 2 subfamily B member 6)
- CYP3A4 (cytochrome P450 family 3 subfamily A member 4)
- CYP3A5 (cytochrome P450 family 3 subfamily A member 5)
- ESR1 (estrogen receptor 1)
- GABRB1 (gamma-aminobutyric acid type A receptor subunit beta1)
- GABRB3 (gamma-aminobutyric acid type A receptor subunit beta3)
- GLRA1 (glycine receptor alpha 1)
- GLRA2 (glycine receptor alpha 2)
- GLRA3 (glycine receptor alpha 3)
- GSK3B (glycogen synthase kinase 3 beta)
- NFE2L2 (NFE2 like bZIP transcription factor 2)
- NR1I2 (nuclear receptor subfamily 1 group I member 2)
- TDP1 (tyrosyl-DNA phosphodiesterase 1)
- TH (tyrosine hydroxylase)
- TP53 (tumor protein p53)

Gene set: fipronil CTD 00002993
